Organism: Drosophila melanogaster
Source: FlyBase gene groups

Members (3):
- TM9SF2 (Transmembrane 9 superfamily protein member 2)
- TM9SF3 (Transmembrane 9 superfamily protein member 3)
- TM9SF4 (Transmembrane 9 superfamily protein member 4)

Gene group: Nonaspanins (TM9SF)
Identifier: FBgg0000531
